Organism: Mus musculus
Source: miEAA, miRWalk GO mature

microRNAs (4):
- mmu-let-7b-5p
- mmu-miR-7b-5p
- mmu-miR-124-3p
- mmu-miR-26a-5p

microRNA set: GO0016671 oxidoreductase activity acting on a sulfur group of donors disulfide as acceptor
